abnormal IgG2 level
Mus musculus, Mouse Genome Informatics, Mammalian Phenotype annotations of single-gene genotypes

deviation from the normal levels of the total immunoglobulin class G2 level

Identifier: MP:0013802
Parent terms: is a abnormal IgG level
Child terms with annotated genes: increased IgG2 level (96); decreased IgG2 level (117); abnormal IgG2a level (147); abnormal IgG2b level (112); abnormal IgG2c level (18)

Genes whose perturbation gives this phenotype (1):
- Adgrg3 (adhesion G protein-coupled receptor G3): Adgrg3<tm1Zgwg>/Adgrg3<tm1Zgwg> PMID:24113187

Further genes annotated to more specific terms (192):
Glt8d2 Ticam1 Nedd4 Igh-J Cd36 Ighg2c Map3k14 Lck Pld4 Hax1 Ccr7 Btn2a2 Bach2 Tnip1 Ltb Map3k8 Lgals2 Fnip1 Tlr8 Ptgs2 Crtc1 Siglecg Tyk2 Dhrs4 Ly86
Nos2 Mysm1 Myd88 Nfkbia Pdcd1lg2 Ifng Il25 Tmem234 Ptprc Syk Npy1r Gcnt3 Tnfaip8l2 Rif1 Mybl1 Cd40 Hsd17b14 Vav2 Pou2af1 Niban3 Fcgr2b Ash1l Rftn1 Cd83 Bank1
Itpkb Sppl2a Ikzf3 Abcb1a Itfg2 Gimap5 Tank Cxcl10 Nipal3 Ptpn22 Cd28 Gm40600 Ighg1 Pik3cd Il4ra Tnf Lax1 Dlk1 Pycard Efhd2 Fas Avpr1a Mavs Cd274 Icos
Ch25h Il6 Igha Cd69 Igh Rnf8 Batf Atf3 Tnfsf10 Il10 Igll1 Cd40lg Fyn Card11 Aicda Rnf168 Lig4 Atm Spib Hoxc4 Tcra Pik3ap1 Hsd17b11 Tnfrsf9 Cd19
Tyrobp Zap70 Icosl Zscan10 Pvr Cr2 Pdcd1 Tcirg1 Rcan1 Zc3h12a Ccr1 Lrrc8a Dusp4 Il13ra2 Retnlb Clec4a2 Jak1 Irf2 Cd180 Cyld Lyn Map4k3 Ripk2 Vav1 Tnfsf13
Lta Il2 Cd209b Flg Tarm1 Pkn1 Tlr7 Inpp5d Klra8 Ighm Btla Mir150 Smc6 Cd22 Cd209a H2 Cd79a Gapt Timd4 Sh2d1a Nudcd3 Il17a Stat6 Pstpip2 Il2ra
Nfkb2 Fcer1g Sh2d3c Il6st Ighd Dll1 Pax5 Ifngr1 Ro60 Mgat5b Traf3ip2 Fpr2 Il23a Sash3 Bcl3 Rgs13 Cabin1 Cd207 Mbl1 Tnfsf15 Rbm4 Ifnar2 Tnfrsf13c Nfatc1 Il4
Sytl1 Il21r Nlrp6 Il13 Fcer2a Il17f Bcl6 Fasl Tnfrsf21 Unc93b1 Ercc6l2 Rasgrp3 Rel Gpr15lg Skap2 Zfp574 B3gnt5
